Compound: ML138 Analog
Species: Homo sapiens
Database: Probes & Drugs

Targets (9):
- HSF1 (heat shock transcription factor 1): cellular pActivity 4.44
- LMNA (lamin A/C): biochemical pActivity 4.45
- MAPT (microtubule associated protein tau): biochemical pActivity 4.4
- NPY1R (neuropeptide Y receptor Y1): biochemical pActivity 5.13
- NPY2R (neuropeptide Y receptor Y2): cellular pActivity 5.09
- OPRK1 (opioid receptor kappa 1): biochemical pActivity 5.72
- RORC (RAR related orphan receptor C): biochemical pActivity 4.65
- TGR: biochemical pActivity 4.4
- TSHR (thyroid stimulating hormone receptor): biochemical pActivity 4.4
